Organism: Homo sapiens
Source: Human Protein Atlas (part 1 of 3)

Genes (1848):
- ATP11B: (group enriched, 689.2 nCPM)
- PPCS: (cell type enhanced, 276.9 nCPM)
- PPIC: (cell type enhanced, 656.8 nCPM)
- IMPA2: (cell type enhanced, 379.7 nCPM)
- PAK6: (cell type enhanced, 31.8 nCPM)
- CERS4: (cell type enhanced, 283.2 nCPM)
- NDST1: (cell type enhanced, 103.9 nCPM)
- RNF126: (cell type enhanced, 167.3 nCPM)
- PLEKHA7: (cell type enhanced, 643.0 nCPM)
- PLEKHG5 (pleckstrin homology and RhoGEF domain containing G5): (cell type enhanced, 44.9 nCPM)
- TMEM54: (cell type enhanced, 664.2 nCPM)
- CARD14: (cell type enhanced, 91.6 nCPM)
- CYCS: (cell type enhanced, 960.2 nCPM)
- OTOP3: (cell type enhanced, 61.7 nCPM)
- CTTNBP2NL: (cell type enhanced, 376.9 nCPM)
- RAB22A: (cell type enhanced, 311.0 nCPM)
- C3orf80: (cell type enhanced, 46.1 nCPM)
- PPCDC: (cell type enhanced, 159.4 nCPM)
- PPIF: (cell type enhanced, 329.4 nCPM)
- IFFO2 (intermediate filament family orphan 2): (cell type enhanced, 375.6 nCPM)
- SERPINB8: (cell type enhanced, 168.2 nCPM)
- MXI1: (cell type enhanced, 317.3 nCPM)
- INSIG1: (cell type enhanced, 413.8 nCPM)
- GOLPH3L: (cell type enhanced, 365.3 nCPM)
- MED31: (cell type enhanced, 240.6 nCPM)
- TJP3: (cell type enhanced, 313.3 nCPM)
- POLR1D: (cell type enhanced, 1418.9 nCPM)
- MLF2: (cell type enhanced, 378.0 nCPM)
- S100P: (cell type enhanced, 9537.5 nCPM)
- SERPINB5: (cell type enhanced, 562.3 nCPM)
- PGLYRP4: (cell type enhanced, 38.6 nCPM)
- ZDHHC12: (cell type enhanced, 228.5 nCPM)
- TMPRSS13: (cell type enhanced, 97.6 nCPM)
- MXD1 (MAX dimerization protein 1): (group enriched, 5212.2 nCPM)
- LPIN1: (group enriched, 1073.1 nCPM)
- RNF11: (cell type enhanced, 698.9 nCPM)
- TMED2: (cell type enhanced, 669.4 nCPM)
- RAET1L: (cell type enriched, 594.2 nCPM)
- SLK: (cell type enhanced, 1015.7 nCPM)
- BDKRB2: (cell type enhanced, 1.6 nCPM)
- NUDT22: (cell type enhanced, 126.1 nCPM)
- ZFYVE19: (cell type enhanced, 127.7 nCPM)
- TMEM234: (cell type enhanced, 55.0 nCPM)
- GRN: (cell type enhanced, 1739.0 nCPM)
- FUT2: (cell type enhanced, 191.6 nCPM)
- PGAP4: (cell type enhanced, 61.3 nCPM)
- EPN1 (epsin 1): (cell type enhanced, 237.5 nCPM)
- EPGN: (cell type enhanced, 305.8 nCPM)
- FCHO2: (cell type enhanced, 767.1 nCPM)
- CASTOR1 (cytosolic arginine sensor for mTORC1 subunit 1): (cell type enhanced, 88.0 nCPM)
- RAB11FIP1 (RAB11 family interacting protein 1): (cell type enhanced, 2111.6 nCPM)
- TMIE: (cell type enhanced, 6.9 nCPM)
- IL1A: (cell type enhanced, 77.2 nCPM)
- TOR1AIP2: (cell type enhanced, 438.7 nCPM)
- TRIR: (cell type enhanced, 939.5 nCPM)
- TSPO: (cell type enhanced, 4707.1 nCPM)
- BCL10: (cell type enhanced, 405.7 nCPM)
- ABTB3: (cell type enhanced, 585.5 nCPM)
- ABRACL: (cell type enhanced, 500.1 nCPM)
- SPRYD4: (cell type enhanced, 63.5 nCPM)
- MVD (mevalonate diphosphate decarboxylase): (cell type enhanced, 229.3 nCPM)
- ADGRF1 (adhesion G protein-coupled receptor F1): (cell type enhanced, 614.2 nCPM)
- S100A16: (group enriched, 21739.8 nCPM)
- TSG101: (cell type enhanced, 436.9 nCPM)
- BHLHE40: (cell type enhanced, 1200.9 nCPM)
- PLD1: (cell type enhanced, 372.2 nCPM)
- GALE: (cell type enhanced, 653.0 nCPM)
- MRPS11: (cell type enhanced, 173.9 nCPM)
- DUOXA1: (cell type enhanced, 387.6 nCPM)
- YIPF2: (cell type enhanced, 160.5 nCPM)
- TMED9 (transmembrane p24 trafficking protein 9): (cell type enhanced, 624.7 nCPM)
- TINCR: (cell type enhanced, 360.9 nCPM)
- EDN2: (cell type enhanced, 376.7 nCPM)
- NOP10: (cell type enhanced, 1320.6 nCPM)
- TIAM1: (cell type enhanced, 615.2 nCPM)
- ZSWIM8: (cell type enhanced, 128.2 nCPM)
- PNLIPRP3: (cell type enhanced, 59.7 nCPM)
- LTBR (lymphotoxin beta receptor): (cell type enhanced, 192.9 nCPM)
- TMEM167B: (cell type enhanced, 130.2 nCPM)
- OAZ1: (cell type enhanced, 1171.0 nCPM)
- RCOR1: (cell type enhanced, 645.2 nCPM)
- TIFA: (cell type enhanced, 127.5 nCPM)
- ALAD: (cell type enhanced, 109.6 nCPM)
- EMC6: (cell type enhanced, 271.7 nCPM)
- FRRS1 (ferric chelate reductase 1): (cell type enhanced, 101.1 nCPM)
- MRGPRX3: (cell type enhanced, 2.5 nCPM)
- GTPBP2: (cell type enhanced, 83.5 nCPM)
- H1-2 (H1.2 linker histone, cluster member): (cell type enhanced, 765.6 nCPM)
- DVL1: (cell type enhanced, 91.7 nCPM)
- MID2: (cell type enhanced, 63.6 nCPM)
- SERPINB1: (cell type enhanced, 10956.9 nCPM)
- PITHD1: (cell type enhanced, 290.9 nCPM)
- DYNLL1: (cell type enhanced, 9920.4 nCPM)
- S100A13 (S100 calcium binding protein A13): (cell type enhanced, 855.7 nCPM)
- CAPZB: (cell type enhanced, 1195.9 nCPM)
- ESRP2 (epithelial splicing regulatory protein 2): (cell type enhanced, 142.2 nCPM)
- ATG101: (cell type enhanced, 143.4 nCPM)
- IL36A: (cell type enriched, 214.6 nCPM)
- HEBP2: (cell type enhanced, 2706.6 nCPM)
- BNIPL: (group enriched, 1259.0 nCPM)
- DKK4: (group enriched, 36.7 nCPM)
- CTNNBIP1: (group enriched, 3781.6 nCPM)
- KRT6B (keratin 6B): (group enriched, 6596.3 nCPM)
- CRB3: (cell type enhanced, 692.1 nCPM)
- NRBP1: (cell type enhanced, 527.3 nCPM)
- CAPG: (cell type enhanced, 718.6 nCPM)
- CDK5R1: (cell type enhanced, 27.0 nCPM)
- TGM1: (cell type enhanced, 98.5 nCPM)
- ADM2: (cell type enhanced, 5.8 nCPM)
- IDH2: (cell type enhanced, 430.1 nCPM)
- DBI: (cell type enhanced, 4467.2 nCPM)
- MYO6: (cell type enhanced, 1109.3 nCPM)
- IGF2BP3: (cell type enhanced, 143.8 nCPM)
- STX19: (cell type enhanced, 90.3 nCPM)
- GM2A: (cell type enhanced, 124.5 nCPM)
- LIPH: (cell type enhanced, 449.3 nCPM)
- AHCY: (cell type enhanced, 49.6 nCPM)
- CAPN5: (cell type enhanced, 243.7 nCPM)
- HM13: (cell type enhanced, 1457.2 nCPM)
- PGD: (cell type enhanced, 1297.4 nCPM)
- JMJD8: (cell type enhanced, 131.7 nCPM)
- BOK: (cell type enhanced, 75.9 nCPM)
- TAF7: (cell type enhanced, 345.9 nCPM)
- LAD1: (cell type enhanced, 126.5 nCPM)
- KLK6: (group enriched, 1278.5 nCPM)
- ATP5MF: (cell type enhanced, 1019.7 nCPM)
- EEIG1: (cell type enhanced, 282.8 nCPM)
- FKBP4: (cell type enhanced, 252.2 nCPM)
- LGALS3: (cell type enhanced, 3989.9 nCPM)
- CLCN3: (cell type enhanced, 426.0 nCPM)
- ME1: (cell type enhanced, 346.8 nCPM)
- CEACAM16: (cell type enhanced, 5.0 nCPM)
- PLSCR1: (cell type enhanced, 626.4 nCPM)
- SERTAD1 (SERTA domain containing 1): (cell type enhanced, 708.6 nCPM)
- DSG4: (cell type enhanced, 2.3 nCPM)
- TMEM59: (cell type enhanced, 2658.2 nCPM)
- SEC24C: (cell type enhanced, 194.1 nCPM)
- GPC1: (cell type enhanced, 107.1 nCPM)
- NDUFA6: (cell type enhanced, 421.2 nCPM)
- ECHDC3: (cell type enhanced, 120.4 nCPM)
- SH3BP5L: (cell type enhanced, 52.9 nCPM)
- SACK1C: (cell type enhanced, 43.5 nCPM)
- DCTN3: (cell type enhanced, 385.3 nCPM)
- MALL: (cell type enhanced, 71.1 nCPM)
- GSTP1: (cell type enhanced, 10889.7 nCPM)
- ZNF662: (cell type enhanced, 4.9 nCPM)
- CIST1: (cell type enhanced, 109.9 nCPM)
- CEBPG: (cell type enhanced, 177.3 nCPM)
- SLC25A43: (cell type enhanced, 239.7 nCPM)
- CST6: (cell type enriched, 1345.6 nCPM)
- CAPNS1: (cell type enhanced, 705.2 nCPM)
- FRMD6: (cell type enhanced, 568.9 nCPM)
- BLVRA: (cell type enhanced, 375.6 nCPM)
- WDR55: (cell type enhanced, 76.1 nCPM)
- CRIPT: (cell type enhanced, 218.1 nCPM)
- VPS37B: (cell type enhanced, 355.5 nCPM)
- STK24: (cell type enhanced, 1281.0 nCPM)
- ABHD3: (cell type enhanced, 462.3 nCPM)
- UBE2G1: (cell type enhanced, 751.2 nCPM)
- ARHGEF10L: (cell type enhanced, 434.4 nCPM)
- RAPGEF5: (cell type enhanced, 341.8 nCPM)
- DAAM1: (cell type enhanced, 786.0 nCPM)
- RPL28: (cell type enhanced, 15120.7 nCPM)
- NECAP2 (NECAP endocytosis associated 2): (cell type enhanced, 153.8 nCPM)
- PGLS: (cell type enhanced, 555.7 nCPM)
- SNX9: (cell type enhanced, 1151.8 nCPM)
- RFXANK: (cell type enhanced, 112.5 nCPM)
- GSKIP (GSK3B interacting protein): (cell type enhanced, 336.0 nCPM)
- KLK7: (group enriched, 1071.4 nCPM)
- SSH3: (cell type enhanced, 84.3 nCPM)
- STK40: (cell type enhanced, 337.6 nCPM)
- HERC6: (cell type enhanced, 93.8 nCPM)
- SNCG: (cell type enhanced, 708.9 nCPM)
- RAB9A: (cell type enhanced, 296.2 nCPM)
- SDCBP2: (cell type enhanced, 1781.9 nCPM)
- ALOX12: (group enriched, 321.2 nCPM)
- MAFF: (cell type enhanced, 771.1 nCPM)
- LDHD: (cell type enhanced, 40.8 nCPM)
- ARF4: (cell type enhanced, 1191.5 nCPM)
- SPRR2E: (cell type enriched, 26216.4 nCPM)
- GCHFR: (cell type enhanced, 1796.0 nCPM)
- SERPINB7: (cell type enhanced, 16.4 nCPM)
- UACA: (cell type enhanced, 457.4 nCPM)
- GALNT1: (cell type enhanced, 645.6 nCPM)
- BCAP31: (cell type enhanced, 501.0 nCPM)
- FAM221A: (cell type enhanced, 88.8 nCPM)
- SLC46A2: (cell type enhanced, 40.8 nCPM)
- EIF6: (cell type enhanced, 314.0 nCPM)
- SLC25A23: (cell type enhanced, 144.3 nCPM)
- ATG4A: (cell type enhanced, 71.7 nCPM)
- ACP5: (cell type enhanced, 181.9 nCPM)
- LPIN3: (cell type enhanced, 72.7 nCPM)
- GET3: (cell type enhanced, 196.3 nCPM)
- PAF1: (cell type enhanced, 157.3 nCPM)
- KLF4: (cell type enhanced, 600.4 nCPM)
- NUDT16L1: (cell type enhanced, 122.0 nCPM)
- HOXB1: (cell type enhanced, 3.8 nCPM)
- RRAGC: (cell type enhanced, 65.3 nCPM)
- OVOL1: (cell type enhanced, 604.2 nCPM)
- KRT6A: (group enriched, 41303.6 nCPM)
- H2BC5: (cell type enhanced, 208.9 nCPM)
- NOTCH2NLR: (cell type enhanced, 4.5 nCPM)
- SERP1 (stress associated endoplasmic reticulum protein 1): (cell type enhanced, 1646.1 nCPM)
- SCNN1A: (cell type enhanced, 424.6 nCPM)
- SQOR: (cell type enhanced, 685.3 nCPM)
- AFG2B: (cell type enhanced, 86.0 nCPM)
- ANXA9: (cell type enriched, 392.9 nCPM)
- EDAR: (cell type enhanced, 11.9 nCPM)
- ATP6V1G1: (cell type enhanced, 2351.5 nCPM)
- SH3TC1: (cell type enhanced, 150.4 nCPM)
- DSC3: (cell type enhanced, 241.7 nCPM)
- SH3TC2: (cell type enhanced, 70.4 nCPM)
- EML3: (group enriched, 767.1 nCPM)
- NDRG2: (cell type enhanced, 729.6 nCPM)
- SBSN (suprabasin): (cell type enriched, 13875.4 nCPM)
- TAX1BP1: (cell type enhanced, 2242.6 nCPM)
- PCBP1: (cell type enhanced, 1253.8 nCPM)
- RND3: (cell type enhanced, 796.1 nCPM)
- CRNKL1: (cell type enhanced, 103.5 nCPM)
- MAB21L3: (cell type enhanced, 88.9 nCPM)
- MOB4: (cell type enhanced, 237.4 nCPM)
- ARHGAP30: (cell type enhanced, 91.4 nCPM)
- OPTN: (cell type enhanced, 444.3 nCPM)
- ST14: (cell type enhanced, 546.6 nCPM)
- CARHSP1: (cell type enhanced, 4461.7 nCPM)
- ATP1B1: (cell type enhanced, 2471.3 nCPM)
- HECTD1: (cell type enhanced, 1215.4 nCPM)
- TRIM7: (cell type enhanced, 157.6 nCPM)
- PPP1R3G: (cell type enriched, 66.7 nCPM)
- DUSP1: (cell type enhanced, 3856.7 nCPM)
- UBE2A: (cell type enhanced, 550.6 nCPM)
- ADM (adrenomedullin): (cell type enhanced, 1276.5 nCPM)
- PLEKHA6: (cell type enhanced, 280.9 nCPM)
- USH1G: (cell type enhanced, 10.3 nCPM)
- RPLP1: (cell type enhanced, 19806.6 nCPM)
- LMBR1L: (cell type enhanced, 128.0 nCPM)
- TBC1D20: (cell type enhanced, 222.8 nCPM)
- S100A14: (group enriched, 56118.8 nCPM)
- LRATD2: (cell type enhanced, 104.7 nCPM)
- ZDHHC13: (cell type enhanced, 487.7 nCPM)
- PTS: (cell type enhanced, 341.0 nCPM)
- ANGPTL4: (cell type enhanced, 999.9 nCPM)
- HSBP1: (cell type enhanced, 1104.8 nCPM)
- FKBP8: (cell type enhanced, 999.7 nCPM)
- COMMD8: (cell type enhanced, 148.4 nCPM)
- TUBA1C: (cell type enhanced, 1230.3 nCPM)
- PCDH1: (cell type enhanced, 272.7 nCPM)
- KLF5: (cell type enhanced, 1306.4 nCPM)
- FBXO34: (cell type enhanced, 698.6 nCPM)
- ABHD4 (abhydrolase domain containing 4, N-acyl phospholipase B): (cell type enhanced, 42.9 nCPM)
- SYTL1: (cell type enhanced, 375.2 nCPM)
- BTF3: (cell type enhanced, 3272.4 nCPM)
- MKNK2: (cell type enhanced, 726.9 nCPM)
- PPP1R7: (cell type enhanced, 444.7 nCPM)
- OAS3: (cell type enhanced, 64.1 nCPM)
- ESRP1: (cell type enhanced, 639.3 nCPM)
- LYNX1-SLURP2: (cell type enriched, 230.2 nCPM)
- PHF23: (cell type enhanced, 192.4 nCPM)
- TRPV4: (cell type enhanced, 207.7 nCPM)
- LGALS7: (group enriched, 212.3 nCPM)
- TBCA: (cell type enhanced, 1090.7 nCPM)
- MDH2: (cell type enhanced, 569.8 nCPM)
- HEBP1: (cell type enhanced, 210.4 nCPM)
- CRYBG2: (cell type enhanced, 455.7 nCPM)
- BMAL2: (cell type enhanced, 717.0 nCPM)
- NOSIP: (cell type enhanced, 288.6 nCPM)
- MAF1: (cell type enhanced, 210.2 nCPM)
- NAGS: (cell type enhanced, 15.7 nCPM)
- NUCB2: (cell type enhanced, 3054.5 nCPM)
- CIAO2B: (cell type enhanced, 1046.3 nCPM)
- LAMTOR2: (cell type enhanced, 401.6 nCPM)
- NOXO1: (cell type enhanced, 93.1 nCPM)
- AHNAK: (cell type enhanced, 2909.8 nCPM)
- LYPD2: (cell type enriched, 18672.2 nCPM)
- GDPD3: (group enriched, 799.7 nCPM)
- ADAMTSL5: (cell type enhanced, 14.3 nCPM)
- SRPX2: (cell type enhanced, 478.6 nCPM)
- CREG1: (cell type enhanced, 306.0 nCPM)
- RELCH: (cell type enhanced, 454.0 nCPM)
- RNF103-CHMP3 (RNF103-CHMP3 readthrough): (cell type enhanced, 56.6 nCPM)
- PMAIP1: (cell type enhanced, 770.5 nCPM)
- SNX33: (cell type enriched, 123.1 nCPM)
- CD63: (cell type enhanced, 2986.2 nCPM)
- SNX16: (cell type enhanced, 248.0 nCPM)
- EZR (ezrin): (cell type enhanced, 2062.0 nCPM)
- PLA2G4E: (cell type enhanced, 56.4 nCPM)
- RALBP1: (cell type enhanced, 513.9 nCPM)
- GPRC5A: (cell type enhanced, 664.7 nCPM)
- SLC25A39: (cell type enhanced, 643.8 nCPM)
- COPE: (cell type enhanced, 1002.6 nCPM)
- DYNLT1: (cell type enhanced, 1750.9 nCPM)
- ALDH3A1: (cell type enhanced, 1402.6 nCPM)
- MSMO1: (cell type enhanced, 981.0 nCPM)
- CCNG2: (cell type enriched, 1325.9 nCPM)
- CCNDBP1: (cell type enhanced, 535.5 nCPM)
- LPAR6: (cell type enhanced, 319.1 nCPM)
- ZNF408: (cell type enhanced, 25.8 nCPM)
- PPP1R13L: (cell type enhanced, 469.9 nCPM)
- G6PD: (cell type enhanced, 135.2 nCPM)
- DMKN: (group enriched, 1448.4 nCPM)
- TRABD (TraB domain containing): (cell type enhanced, 198.0 nCPM)
- SRP68: (cell type enhanced, 301.1 nCPM)
- CYSRT1: (cell type enriched, 18747.8 nCPM)
- TPTEP2-CSNK1E: (cell type enhanced, 407.6 nCPM)
- SIM2: (cell type enhanced, 76.6 nCPM)
- STK38L: (cell type enhanced, 396.5 nCPM)
- CD164L2: (cell type enhanced, 55.2 nCPM)
- ANKRD62: (cell type enhanced, 22.8 nCPM)
- IL23A: (cell type enhanced, 18.1 nCPM)
- PLCD3: (cell type enhanced, 52.4 nCPM)
- TYMP: (cell type enhanced, 220.7 nCPM)
- TMEM125: (cell type enhanced, 81.8 nCPM)
- CRYBG1: (cell type enhanced, 2189.7 nCPM)
- KDELR1: (cell type enhanced, 426.7 nCPM)
- POLR2J: (cell type enhanced, 401.7 nCPM)
- NIBAN2: (cell type enriched, 2283.1 nCPM)
- NUCB1: (cell type enhanced, 296.5 nCPM)
- ZBED2: (cell type enhanced, 156.4 nCPM)
- C19orf53: (cell type enhanced, 681.5 nCPM)
- ANXA3: (cell type enhanced, 750.9 nCPM)
- YIPF4: (cell type enhanced, 550.8 nCPM)
- RPL36AL: (cell type enhanced, 2928.7 nCPM)
- ALDH3B1: (cell type enhanced, 123.0 nCPM)
- WASL: (cell type enhanced, 421.1 nCPM)
- PIN4: (cell type enhanced, 292.9 nCPM)
- TMEM254 (transmembrane protein 254): (cell type enhanced, 167.3 nCPM)
- S100A6: (cell type enhanced, 13496.6 nCPM)
- CAPZA1: (cell type enhanced, 741.3 nCPM)
- ADGRL2: (cell type enhanced, 795.0 nCPM)
- IGBP1: (cell type enhanced, 337.5 nCPM)
- ESPL1: (cell type enriched, 161.8 nCPM)
- PRMT5: (cell type enhanced, 103.3 nCPM)
- CHMP2B: (cell type enhanced, 648.9 nCPM)
- UQCRB: (cell type enhanced, 2003.4 nCPM)
- CKMT1A: (cell type enhanced, 56.6 nCPM)
- GYS2: (cell type enhanced, 3.1 nCPM)
- H2AJ: (cell type enhanced, 3319.8 nCPM)
- ANKRD9: (cell type enhanced, 116.1 nCPM)
- SH2D3A: (cell type enhanced, 155.7 nCPM)
- ADPRS: (cell type enhanced, 132.1 nCPM)
- KIAA1191: (cell type enhanced, 152.9 nCPM)
- ZNF57: (cell type enhanced, 34.0 nCPM)
- CHMP2A: (cell type enhanced, 1198.5 nCPM)
- CASP4: (cell type enhanced, 510.1 nCPM)
- PYM1 (PYM1 exon junction complex associated factor): (cell type enhanced, 487.0 nCPM)
- CEACAM7: (group enriched, 98.7 nCPM)
- C12orf56: (cell type enhanced, 109.2 nCPM)
- PPP4C: (cell type enhanced, 677.9 nCPM)
- ISG20: (cell type enhanced, 725.1 nCPM)
- KRT6C: (group enriched, 5611.0 nCPM)
- CHP1: (cell type enhanced, 923.3 nCPM)
- TGFA: (cell type enhanced, 305.9 nCPM)
- CFL1: (cell type enhanced, 2705.8 nCPM)
- ARF5: (cell type enhanced, 280.4 nCPM)
- RCE1: (cell type enhanced, 53.3 nCPM)
- TNFRSF1A: (cell type enhanced, 290.4 nCPM)
- RHOF: (cell type enhanced, 152.6 nCPM)
- NOP9: (cell type enhanced, 2.5 nCPM)
- SPRR2B (small proline rich protein 2B): (cell type enriched, 741.2 nCPM)
- CRCT1: (cell type enriched, 83038.2 nCPM)
- GPRC5D: (cell type enhanced, 12.0 nCPM)
- COXFA4L3: (cell type enhanced, 5880.7 nCPM)
- CPTP: (cell type enhanced, 272.7 nCPM)
- SMIM15: (cell type enhanced, 234.7 nCPM)
- VAT1: (cell type enhanced, 474.2 nCPM)
- FNTB: (cell type enhanced, 49.7 nCPM)
- GALNT14: (cell type enhanced, 337.0 nCPM)
- ACADVL: (cell type enhanced, 784.3 nCPM)
- RHOV: (cell type enhanced, 890.8 nCPM)
- PSMB5: (cell type enhanced, 416.5 nCPM)
- PWWP2B: (cell type enhanced, 123.5 nCPM)
- GALNT3: (cell type enhanced, 269.8 nCPM)
- OTUB1: (cell type enhanced, 185.0 nCPM)
- ABLIM2: (cell type enhanced, 291.1 nCPM)
- DOLPP1: (cell type enhanced, 25.4 nCPM)
- SQLE (squalene epoxidase): (cell type enhanced, 378.9 nCPM)
- RTCA: (cell type enhanced, 179.2 nCPM)
- RBBP8NL: (cell type enhanced, 30.1 nCPM)
- ENSG00000289724: (cell type enhanced, 5.4 nCPM)
- KRCC1: (cell type enhanced, 457.9 nCPM)
- SLURP1: (cell type enriched, 29388.4 nCPM)
- C8orf76: (cell type enhanced, 85.8 nCPM)
- DEFB4B: (cell type enhanced, 8.5 nCPM)
- XKRX: (cell type enhanced, 12.6 nCPM)
- DEDD2 (death effector domain containing 2): (cell type enhanced, 110.9 nCPM)
- N4BP3: (group enriched, 255.7 nCPM)
- SLCO4A1: (cell type enhanced, 157.7 nCPM)
- H3-3B: (cell type enhanced, 11340.1 nCPM)
- RNF223: (cell type enriched, 440.6 nCPM)
- DQX1: (cell type enhanced, 7.7 nCPM)
- WIPI2: (cell type enhanced, 254.5 nCPM)
- GOLGA6L9: (cell type enhanced, 6.9 nCPM)
- ZNF117: (cell type enhanced, 122.0 nCPM)
- PRSS27: (cell type enriched, 7187.0 nCPM)
- SAT1: (cell type enhanced, 4458.9 nCPM)
- MVB12A: (cell type enhanced, 241.9 nCPM)
- CDC42BPG: (cell type enhanced, 34.2 nCPM)
- MAB21L4: (cell type enriched, 1388.4 nCPM)
- CTNND1: (cell type enhanced, 103.4 nCPM)
- SMAGP: (cell type enhanced, 1505.9 nCPM)
- RAB25: (group enriched, 3926.5 nCPM)
- LINGO1: (cell type enhanced, 382.1 nCPM)
- VMA22: (cell type enhanced, 239.3 nCPM)
- CHMP1A: (cell type enhanced, 271.3 nCPM)
- SCNN1B: (cell type enhanced, 990.3 nCPM)
- RNH1: (cell type enhanced, 303.1 nCPM)
- TGM5 (transglutaminase 5): (cell type enriched, 133.8 nCPM)
- SERPINB2: (cell type enhanced, 156.3 nCPM)
- ECHS1: (cell type enhanced, 621.3 nCPM)
- MANBAL: (cell type enhanced, 137.6 nCPM)
- PLS3: (cell type enhanced, 826.7 nCPM)
- PELI1: (cell type enhanced, 1054.5 nCPM)
- MAPK7: (cell type enhanced, 77.4 nCPM)
- IRF5: (cell type enhanced, 21.2 nCPM)
- HCAR2: (group enriched, 441.5 nCPM)
- TOM1: (cell type enhanced, 627.3 nCPM)
- XG: (cell type enhanced, 253.3 nCPM)
- RECQL5: (cell type enhanced, 118.2 nCPM)
- ROMO1 (reactive oxygen species modulator 1): (cell type enhanced, 944.4 nCPM)
- B3GNT2: (cell type enhanced, 154.8 nCPM)
- CCDC127: (cell type enhanced, 93.7 nCPM)
- ABHD17C: (cell type enhanced, 337.9 nCPM)
- TMOD3: (cell type enhanced, 1942.6 nCPM)
- JUP: (cell type enhanced, 2248.1 nCPM)
- KATNBL1: (cell type enhanced, 1325.5 nCPM)
- ADH7: (cell type enhanced, 168.9 nCPM)
- PKP3: (cell type enhanced, 1282.3 nCPM)
- TRAF2: (cell type enhanced, 56.6 nCPM)
- SPRR2F: (group enriched, 2322.5 nCPM)
- IDI1: (cell type enhanced, 750.9 nCPM)
- IL38: (cell type enriched, 2.4 nCPM)
- C1orf167: (cell type enhanced, 28.8 nCPM)
- CLPX: (cell type enhanced, 218.5 nCPM)
- SP6: (cell type enhanced, 37.3 nCPM)
- CNN3: (cell type enhanced, 1917.6 nCPM)
- AMTN (amelotin): (cell type enhanced, 6.7 nCPM)
- TRIP10 (thyroid hormone receptor interactor 10): (cell type enriched, 1827.8 nCPM)
- VAMP8: (cell type enhanced, 2859.8 nCPM)
- GNB2: (cell type enhanced, 1493.9 nCPM)
- PLEKHF1: (cell type enhanced, 160.9 nCPM)
- GJB5: (cell type enhanced, 421.8 nCPM)
- RAB11A: (cell type enhanced, 4604.1 nCPM)
- NIPAL4: (cell type enhanced, 8.2 nCPM)
- RAB7A: (cell type enhanced, 2095.2 nCPM)
- GJB2: (group enriched, 5411.8 nCPM)
- ZNF416: (cell type enhanced, 26.8 nCPM)
- GRB7 (growth factor receptor bound protein 7): (cell type enhanced, 384.1 nCPM)
- SMUG1: (cell type enhanced, 166.9 nCPM)
- H4C8: (cell type enhanced, 89.4 nCPM)
- MAPKAPK3: (cell type enhanced, 174.8 nCPM)
- TMEM147: (cell type enhanced, 702.6 nCPM)
- ZFAND5: (cell type enhanced, 967.0 nCPM)
- ENSG00000289700: (cell type enhanced, 27.6 nCPM)
- HYCC1: (cell type enhanced, 248.7 nCPM)
- RPUSD3: (cell type enhanced, 80.2 nCPM)
- LCE3C: (cell type enhanced, 2.0 nCPM)
- SLC48A1: (cell type enhanced, 104.8 nCPM)
- RPS26: (cell type enhanced, 2535.0 nCPM)
- FAM32A: (cell type enhanced, 257.7 nCPM)
- YIPF6: (cell type enhanced, 215.6 nCPM)
- OASL: (cell type enhanced, 110.1 nCPM)
- SPRR2D: (cell type enriched, 24737.1 nCPM)
- RBP7: (group enriched, 586.6 nCPM)
- GNA15: (cell type enriched, 1211.3 nCPM)
- FTH1: (cell type enhanced, 70832.9 nCPM)
- MYL6: (cell type enhanced, 7143.9 nCPM)
- FOXI2: (group enriched, 5.8 nCPM)
- SCD: (cell type enhanced, 705.3 nCPM)
- PDCD10: (cell type enhanced, 489.9 nCPM)
- NOL3: (cell type enhanced, 329.0 nCPM)
- SAMD4B (sterile alpha motif domain containing 4B): (cell type enhanced, 306.5 nCPM)
- RTKN2: (cell type enhanced, 392.6 nCPM)
- LSM3: (cell type enhanced, 457.4 nCPM)
- ADIPOR1: (cell type enhanced, 895.3 nCPM)
- BIK: (cell type enhanced, 299.2 nCPM)
- TRAPPC6B: (cell type enhanced, 136.3 nCPM)
- BROX: (cell type enhanced, 223.5 nCPM)
- ANKRD37: (group enriched, 4834.8 nCPM)
- TOR4A: (cell type enhanced, 30.7 nCPM)
- IL36RN: (cell type enriched, 326.6 nCPM)
- PGAP6: (cell type enhanced, 80.0 nCPM)
- BCL2L1: (cell type enhanced, 415.4 nCPM)
- TUBB2A: (cell type enhanced, 539.0 nCPM)
- DUOXA2: (cell type enhanced, 56.4 nCPM)
- C19orf33: (cell type enhanced, 2363.4 nCPM)
- TMEM50A: (cell type enhanced, 835.2 nCPM)
- IPPK: (cell type enhanced, 207.9 nCPM)
- CNFN: (cell type enriched, 99030.0 nCPM)
- UQCC3: (cell type enhanced, 292.7 nCPM)
- UBALD1: (cell type enhanced, 109.5 nCPM)
- RAB10: (cell type enhanced, 5965.4 nCPM)
- STX5: (cell type enhanced, 323.5 nCPM)
- RTL8A: (cell type enhanced, 158.7 nCPM)
- P2RY2: (cell type enhanced, 114.2 nCPM)
- UNC13D: (cell type enhanced, 95.9 nCPM)
- HILPDA: (cell type enhanced, 6.2 nCPM)
- MAP2K1: (cell type enhanced, 779.4 nCPM)
- FRMD4B: (cell type enhanced, 825.2 nCPM)
- ARSF (arylsulfatase F): (cell type enhanced, 10.9 nCPM)
- C1orf210: (cell type enhanced, 160.2 nCPM)
- SERPINB12: (cell type enhanced, 14.7 nCPM)
- AKR1A1: (cell type enhanced, 400.0 nCPM)
- PERP: (cell type enhanced, 18030.6 nCPM)
- CCDC85C: (cell type enhanced, 101.3 nCPM)
- RNF10: (cell type enhanced, 459.7 nCPM)
- RHCG: (group enriched, 45474.5 nCPM)
- MTERF4 (mitochondrial transcription termination factor 4): (cell type enhanced, 296.1 nCPM)
- NAA20: (cell type enhanced, 1708.5 nCPM)
- DAPP1: (cell type enhanced, 798.2 nCPM)
- UBE2D3: (cell type enhanced, 1697.9 nCPM)
- MOB1A: (cell type enhanced, 333.0 nCPM)
- CD68: (cell type enhanced, 68.8 nCPM)
- DEFB4A: (group enriched, 146.8 nCPM)
- MMADHC: (cell type enhanced, 440.2 nCPM)
- PGM2: (cell type enhanced, 284.6 nCPM)
- CD24: (cell type enhanced, 14637.2 nCPM)
- TMEM79: (group enriched, 1075.4 nCPM)
- TICAM1: (cell type enhanced, 404.5 nCPM)
- EIF1: (cell type enhanced, 15381.7 nCPM)
- PHLDA2: (cell type enhanced, 580.7 nCPM)
- LIPK: (group enriched, 16.0 nCPM)
- BLOC1S4: (cell type enhanced, 112.7 nCPM)
- COXFA4L2: (cell type enriched, 6356.2 nCPM)
- SMPD2: (cell type enhanced, 74.0 nCPM)
- ANO8: (cell type enhanced, 46.5 nCPM)
- CSNK2B: (cell type enhanced, 306.2 nCPM)
- KCTD3: (cell type enhanced, 219.8 nCPM)
- YWHAZ: (cell type enhanced, 2310.1 nCPM)
- CSTF2: (cell type enhanced, 207.3 nCPM)
- PAQR4: (cell type enhanced, 41.9 nCPM)
- SMPD1: (cell type enhanced, 126.8 nCPM)
- TMPRSS2: (cell type enhanced, 423.6 nCPM)
- ALDH3A2: (cell type enhanced, 341.0 nCPM)
- DHRS1: (cell type enhanced, 19.5 nCPM)
- FOSL2: (cell type enhanced, 455.4 nCPM)
- MVK (mevalonate kinase): (cell type enhanced, 202.5 nCPM)
- MTPN: (cell type enhanced, 1408.7 nCPM)
- OSBPL2: (cell type enhanced, 289.1 nCPM)
- SCRN3: (cell type enhanced, 112.8 nCPM)
- CLDN17: (cell type enriched, 95.1 nCPM)
- TTC22: (cell type enriched, 689.8 nCPM)
- TUBB6: (cell type enhanced, 1568.3 nCPM)
- COPS9: (cell type enhanced, 706.8 nCPM)
- JUNB: (cell type enhanced, 4764.5 nCPM)
- TMEM141: (cell type enhanced, 42.2 nCPM)
- H2AC8: (cell type enhanced, 64.4 nCPM)
- WDR45B: (cell type enhanced, 497.7 nCPM)
- TMED10 (transmembrane p24 trafficking protein 10): (cell type enhanced, 950.0 nCPM)
- ALS2CL: (cell type enhanced, 409.1 nCPM)
- ASAH1 (N-acylsphingosine amidohydrolase 1): (cell type enhanced, 930.9 nCPM)
- HAS3: (cell type enhanced, 28.7 nCPM)
- PLCD1: (cell type enhanced, 94.6 nCPM)
- S100A9: (cell type enriched, 540718.9 nCPM)
- NDUFA11: (cell type enhanced, 833.1 nCPM)
- NMRK1: (cell type enriched, 1132.6 nCPM)
- SLC34A3: (cell type enhanced, 15.1 nCPM)
- KRT79: (group enriched, 3.6 nCPM)
- SYNGR1: (cell type enhanced, 430.5 nCPM)
- BNIP3: (cell type enhanced, 1326.3 nCPM)
- LCE3D: (cell type enriched, 1129.6 nCPM)
- TMEM127: (cell type enhanced, 166.5 nCPM)
- ABCG4: (cell type enhanced, 7.1 nCPM)
- RGS17 (regulator of G protein signaling 17): (cell type enhanced, 147.9 nCPM)
- ALOX15B: (cell type enhanced, 70.6 nCPM)
- EPS8L1 (EPS8 signaling adaptor L1): (group enriched, 1809.3 nCPM)
- COX7A2: (cell type enhanced, 2722.4 nCPM)
- ID1: (cell type enhanced, 3645.3 nCPM)
- GPR157: (cell type enhanced, 220.2 nCPM)
- GSN: (cell type enhanced, 1512.0 nCPM)
- ARHGEF4: (cell type enhanced, 247.6 nCPM)
- CYP4F11: (cell type enhanced, 23.0 nCPM)
- TPRN: (cell type enhanced, 58.4 nCPM)
- B4GALT3: (cell type enhanced, 91.8 nCPM)
- QARS1: (cell type enhanced, 249.6 nCPM)
- PDLIM4: (cell type enhanced, 199.0 nCPM)
- TMBIM6: (cell type enhanced, 2842.8 nCPM)
- VSIG10L: (cell type enriched, 1032.8 nCPM)
- UBL3: (cell type enhanced, 1450.6 nCPM)
- SNX24: (cell type enhanced, 720.1 nCPM)
- SAMD9L: (cell type enhanced, 58.3 nCPM)
- NSFL1C (NSFL1 cofactor): (cell type enhanced, 234.1 nCPM)
- FLG: (cell type enriched, 1977.9 nCPM)
- RIPK4 (receptor interacting serine/threonine kinase 4): (cell type enhanced, 267.2 nCPM)
- LAMP2: (cell type enhanced, 611.4 nCPM)
- SMARCA4: (cell type enhanced, 342.7 nCPM)
- ZNF431: (cell type enhanced, 794.4 nCPM)
- TTLL12: (cell type enhanced, 293.8 nCPM)
- IL36B: (cell type enriched, 54.2 nCPM)
- ENSG00000259784: (cell type enhanced, 4.1 nCPM)
- NCCRP1: (cell type enriched, 6312.9 nCPM)
- MOSPD1 (motile sperm domain containing 1): (cell type enhanced, 273.4 nCPM)
- PHLDA3: (cell type enhanced, 184.3 nCPM)
- VTI1B (vesicle transport through interaction with t-SNAREs 1B): (cell type enhanced, 419.3 nCPM)
- UBALD2: (cell type enhanced, 280.5 nCPM)
- B3GNT5: (cell type enhanced, 652.4 nCPM)
- H1-0: (cell type enriched, 2145.2 nCPM)
- AKR1B15: (cell type enhanced, 4.8 nCPM)
- RAET1E (retinoic acid early transcript 1E): (cell type enhanced, 13.1 nCPM)
- RHBDL2 (rhomboid like 2): (cell type enhanced, 319.3 nCPM)
- GAPDH: (cell type enhanced, 15050.4 nCPM)
- PUSL1: (cell type enriched, 275.8 nCPM)
- ETFB: (cell type enhanced, 556.7 nCPM)
- ARPC2: (cell type enhanced, 3043.0 nCPM)
- CELSR1: (cell type enhanced, 133.4 nCPM)
- NACA: (cell type enhanced, 7146.6 nCPM)
- AP3S1: (cell type enhanced, 514.1 nCPM)
- TLCD3A: (cell type enhanced, 35.8 nCPM)
- LPCAT4: (cell type enhanced, 206.9 nCPM)
- UPP1: (cell type enriched, 2390.0 nCPM)
- PLEKHG6: (cell type enhanced, 124.8 nCPM)
- PEBP1: (cell type enhanced, 1687.5 nCPM)
- CTSV (cathepsin V): (cell type enhanced, 614.8 nCPM)
- PADI1: (cell type enhanced, 5.9 nCPM)
- MAP1LC3B: (cell type enhanced, 929.3 nCPM)
- ADAD2: (cell type enhanced, 22.6 nCPM)
- CNPPD1: (cell type enhanced, 206.1 nCPM)
- RPSA2 (ribosomal protein SA 2): (cell type enhanced, 189.8 nCPM)
- AGA: (cell type enhanced, 151.3 nCPM)
- SERINC2: (cell type enhanced, 1119.0 nCPM)
- ARHGAP40: (cell type enhanced, 116.2 nCPM)
- SUSD4: (cell type enhanced, 230.1 nCPM)
- LMO7: (cell type enhanced, 2855.7 nCPM)

Gene class: Elevated expression in Esophageal apical cells (cell type)
